Disease: oocyte/zygote/embryo maturation arrest 8
Species: Homo sapiens
Database: Rat Genome Database disease ontology annotations
Description: An oocyte/zygote/embryo maturation arrest that is characterized by female infertility due to failure of the fertilized ovum to undergo zygotic cleavage and that has material basis in homozygous mutation in the BTG4 gene on chromosome 11q23.1.
Identifier: DOID:0061310
Synonyms: oocyte maturation defect 8; OOMD8; OZEMA8
Parent terms: is a autosomal recessive disease; is a oocyte/zygote/embryo maturation arrest; is a Female Infertility
Evidence codes: IAGP association of genotype and phenotype

Genes annotated directly (1):
- BTG4 (BTG anti-proliferation factor 4): IAGP from ClinVar; IAGP from OMIM; IAGP from ClinVar PMID:25741868
